Kinase: SGK1 (serum/glucocorticoid regulated kinase 1)
Species: Homo sapiens
Database: KEA3, HIPPIE library
Content: binding partners from HIPPIE

Interacting proteins (105):
AKT1S1, ARL5B, ASPG, ATP5F1D, CAMKK1, CAMKK2, CARHSP1, CBR3, CD40, CDC37, CDKN1B, COLEC12, COMMD1, CREB1, CS, CUL1, DDX6, DMD, EIF3F, EIF3I, ELAVL1, EZR, FANCA, FKBP5, FOXO3,
FSCN1, GADD45G, GANAB, GAPDH, GDI2, GSK3A, GSK3B, HNRNPL, HNRNPM, HSP90AA1, HSP90AB1, HSPA4, HYOU1, IARS1, IGHA1, IKBKG, IPO4, KCNJ2, LETM1, LRPAP1, LTF, MAGEA1, MAPK7, MAPKAP1, MAPT,
MARCKS, MLLT3, MOB1A, MTOR, MYH1, MYH14, NASP, NDRG1, NEDD4, NEDD4L, NEK6, NHERF2, OLA1, PA2G4, PABPC1, PAICS, PCCA, PDK1, PDK2, PDPK1, PFAS, PIGR, PIK3CA, PIN1, PIP,
POLR1E, PPP2CA, PSMA6, PSMD6, RAF1, RAP2A, RICTOR, RPL14, RPL3, RPS3A, RPTOR, SCNN1B, SF3B2, SGK1, SINHCAF, SLC1A3, STUB1, SYVN1, TMEM184C, TRIM25, TSC2, TSC22D3, TSLIG3B, TUFM, UBTF,
WNK1, WNK2, WNK4, YWHAQ, YWHAZ
